CTD Gene-Chemical Interactions
Organism: Homo sapiens
Source: Harmonizome
Chemical-gene interactions curated from literature

adefovir dipivoxil: CYP2C9, CYP3A4, IFNG, NOS2
heptylparaben: ESR1, ESR2
S-methylthiocitrulline: EDN1, NOS1, SLC18A2
GQ1b ganglioside: ST8SIA1
2-phenylaminoadenosine: REN
triethylenediamine: MGST1
pyridate: AR, ESR1
  A pyridazine that has formula C19H23ClN2O2S. (Chemical Entities of Biological Interest Ontology, CHEBI_81971)
bisacurone: AKT1, RELA, TNF, VCAM1
cytosterone: HMGCR
Cyclosporins: ABCB1, ABCC1, ABCG2, IFNG, MVP
Dihydralazine: REN
Pentanols: HTR3A, HTR3B
prucalopride: APP, HTR4
4-phenylphenol: AR, ESR1, PGR, TFF1, UGT2B11, UGT2B15
amarogentin: CASP3, CAT, PTGS2, TAS2R50
  A secoiridoid glycoside that consists of (4aS,5R,6R)-5-ethenyl-6-hydroxy-4,4a,5,6-tetrahydro-1H,3H-pyrano[3,4-c]pyran-1-one having a 2-O-[(3,3',5-trihydroxybiphenyl-2-yl)carbonyl]-beta-D-glucopyranosyl group attached at position 6 via a glycosidic linkage. (Chemical Entities of Biological Interest Ontology, CHEBI_2622)
Deoxyguanosine: CASP3, CYP1A1, CYP1A2, CYP1B1, CYP3A4, MGMT
Hydroxylamine: CAT, CYB5A, CYB5R3, CYP2S1, CYP2W1
  The simplest hydroxylamine, consisting of ammonia bearing a hydroxy substituent. It is an intermediate in the biological nitrification by microbes like bacteria. (Chemical Entities of Biological Interest Ontology, CHEBI_15429)
robalzotan: HTR1A
PI 540: AKT1, RPS6KB1
Fenfluramine: BMPR2, FOS, HTR2A, HTR2B, HTR2C, PRL
X 910279: DHODH
MCI 826: ALOX5
palmidrol: APOB, CNR1, CNR2, PPARA
pyranoprofen: PPARG
tapentadol: OPRD1, OPRK1, OPRM1
adiphenine: NR1I2
captafol: GSTP1, PCNA, TOP1, TOP2A
  A dicarboximide that captan in which the trichloromethyl group is replaced by a 1,1,2,2-tetrachloroethyl group. A broad-spectrum fungicide used to control diseases in fruit and potatoes, it is no longer approved for use in the European Community. (Chemical Entities of Biological Interest Ontology, CHEBI_81938)
lupeol linoleate: CAT
tabun: ACHE, BCHE, CES1, IL6, PEPD, PON1
copolymer 1: IL10, IL4, TNFSF10
